Organism: Homo sapiens
Source: Harmonizome dataset GO Biological Process Annotations 2015
Set type: biological process

Genes (217):
ABI1, ABL1, ACTB, ACTG1, ACTR2, ACTR3, AGO1, AGO2, AGO3, AGO4, AKT1, AKT1S1, ARPC1A, ARPC2, ARPC3, ARPC5, BAD, BAIAP2, BCL10, BRK1, BTC, BTK, CARD11, CASP9, CD19,
CD247, CD28, CD3G, CD80, CD86, CDC42, CDK1, CDKN1A, CDKN1B, CFL1, CHUK, CREB1, CRK, CYFIP2, DOCK1, EGF, EGFR, ELMO1, ELMO2, ERBB2, ERBB3, ERBB4, EREG, FCER1A, FCER1G,
FCGR1A, FCGR1BP, FCGR2A, FCGR3A, FCGRT, FER, FGF1, FGF10, FGF16, FGF17, FGF18, FGF19, FGF2, FGF20, FGF22, FGF23, FGF3, FGF4, FGF5, FGF6, FGF7, FGF8, FGF9, FGFR1, FGFR2,
FGFR3, FGFR4, FGR, FOS, FOXO1, FOXO3, FOXO4, FRS2, FYN, GAB1, GAB2, GRAP2, GRB2, GSK3A, GSK3B, HBEGF, HCK, HRAS, HSP90AA1, HSP90AB1, IKBKB, IKBKG, IRS1, IRS2, ITK,
ITPR1, ITPR2, ITPR3, JUN, KIT, KITLG, KL, KLB, KRAS, LAT, LAT2, LCK, LCP2, LIMK1, LYN, MALT1, MAP2K1, MAP2K2, MAP2K4, MAP2K7, MAP3K1, MAP3K7, MAPK1, MAPK10, MAPK3,
MAPK8, MAPK9, MAPKAP1, MDM2, MLST8, MOV10, MS4A2, MTOR, MYH2, MYO10, MYO1C, MYO1G, NCK1, NCKAP1, NCKIPSD, NFATC1, NFATC2, NFATC3, NFKB1, NFKBIA, NR4A1, NRAS, NRG1, NRG2, NRG4,
PAK1, PAK2, PDGFA, PDGFB, PDGFRA, PDGFRB, PDPK1, PHLPP1, PHLPP2, PIGR, PIK3CA, PIK3CB, PIK3CD, PIK3R1, PIK3R2, PLA2G6, PLCG1, PLCG2, PLD2, PLPP4, PPP3CA, PPP3CB, PPP3R1, PRKCD, PRKCE,
PRKCQ, PTEN, PTK2, PTPN11, RAC1, RAF1, RASGRP1, RELA, RICTOR, RPS27A, RPS6KB2, SHC1, SOS1, SRC, SYK, TAB1, TAB2, TAB3, TEC, THEM4, TNRC6A, TNRC6B, TNRC6C, TRAF6, TRAT1,
TRIB3, TSC2, UBA52, UBB, UBC, UBE2N, VAV1, VAV2, VAV3, WAS, WASF2, WASL, WIPF1, WIPF2, WIPF3, YES1, YWHAB

Set: fc receptor signaling pathway
A series of molecular signals initiated by the binding of the Fc portion of an immunoglobulin to an Fc receptor on the surface of a signal-receiving cell, and ending with regulation of a downstream cellular process, e.g. transcription. The Fc portion of an immunoglobulin is its C-terminal constant region. (Gene Ontology, GO_0038093)
Link: http://amigo.geneontology.org/amigo/term/GO:0038093
